Organism: Homo sapiens
Source: ChIP-Atlas target genes
Method: ChIP-seq peaks within 1 kb of the transcription start site, averaged over public experiments; at most 1,000 genes are listed

Genes ranked by mean peak score (1000):
FKBP1A, WASL, TUT7, SNRPB2, SURF6, BRIX1, IPPK, RBSN, FBXW2, CLTC, FASTKD4, NDUFS3, KBTBD4, AKIRIN1, SIRT6, ANKRD24, TBPL1, GTF2IRD2B, CCDC77, MYL12B, EXOSC4, KDM5A, AP2B1, SNAP47, JMJD4,
SFSWAP, SNRPD1, XKR7, GTF2H3, EIF2B1, YARS1, S100PBP, C11orf24, CYP4V2, POMP, ANKRD17, INTS1, APPL2, SCNM1, LYSMD1, GTF2IRD2, STAT1, SDE2, STYXL1, HSPE1-MOB4, HSPE1, HSPD1, P4HB, THUMPD3, METTL18,
FIRRM, NSA2, GFM2, SNRPB, ANKRD12, TSSC4, SKIC2, NELFE, IDH3B, NUF2, PURB, GTF2H2C, GTF2H2C_2, SNAP29, PI4KA, AP4E1, COPS7A, RFESD, NR1H2, CCDC9, B3GAT3, ARPC2, CYB561, SECISBP2, ARPC3,
DPY19L3, UBL7, DPP9, DYNLT2, ERMARD, U2SURP, PSMD12, UQCC6, GRPEL2, ALG10B, SEC14L1, TSG101, THOC5, PPP1R35, SDHAF2, CPSF7, SCAMP4, ADAT3, TOMM6, NFE2L2, EXOC2, HSPA9, ATXN2, ENDOV, NIP7,
COG8, UBLCP1, TEX10, NUP214, PGS1, SCYL3, MEF2A, MORC3, COQ3, CCAR2, VMA12, POLDIP2, CARS1, PRKAG1, SAXO1, RRAGA, GTF2H2, TAF12, RGP1, GBA2, NBEAL2, PFKM, NAXD, CYREN, TMEM230,
GOSR2, BOD1L1, PSMD6, ERLIN2, ZNF696, TRMT112, PRDX5, EPN1, SRA1, ARHGEF7, CHERP, RAC1, SNX1, ULK4, STK4, SRD5A1, ATG16L1, HHEX, DSCC1, TNPO3, SENP1, RPS7, GLYCTK, ZNF165, CORO1C,
PDCD2, ITGB1, MCM7, KYAT1, ADPRS, LRRC8A, ZNF787, RTF2, AP4M1, SLC35F5, SMG5, RGL2, RPS27, SLC45A4, MDM4, DBNL, TMBIM6, TATDN1, NDUFB9, DR1, UFD1, CDC45, C6orf89, FCHSD2, STMN3,
COPS9, LRWD1, ALKBH4, PDCD6, GPR137, CAP1, MRPS33, MRPL38, KLHL18, KIF9, SMARCD2, PTPN12, HMGB1, MRPL10, LRRC46, ATIC, PRMT3, UBXN2B, PUF60, MIER1, VPS37B, PPIL4, LUC7L2, STOML1, ZBTB45,
GOLGA3, WDR24, PARG, ZNF143, RHOT2, TAF13, HDDC2, MAP3K7, DDX39B, MTMR2, ATR, LRSAM1, THAP1, DMTF1, ACOX3, TMEM248, ZNF398, MYL12A, FMC1-LUC7L2, ASB1, ARSG, DPY19L4, MAPK1IP1L, RPL37, USPL1,
SNRPE, UNC50, COA5, SH3TC1, AURKAIP1, NUTM1, NOP10, PPIL3, NIF3L1, DDX18, NUDCD3, CCNT1, MRPL12, RER1, MORN1, XPC, LSM3, YAP1, ANPEP, RPL6, SCAND1, C18orf32, CRK, HIF1AN, ALG10,
HDHD2, SLX9, SH3BP2, WDR37, UQCC4, SEPTIN9, SNU13, TPM1, CFAP251, STAU1, TOMM22, SH2B1, ARHGEF12, RPL12, XPOT, TRAPPC12, PEX2, FMC1, YBEY, NSUN5, ZBTB37, ZKSCAN1, GNAI3, MUL1, FAF2,
RAI14, MCM3AP, KBTBD2, KMT5A, PIGW, MYO19, RPS16, WDR45B, LOC114841035, FKBP2, ARF4, SDHAF3, ERCC1, SRSF5, SPATA33, ZMAT3, TBL3, TRMT44, TRMT6, MCM8, GOLGA1, POGZ, ADAM17, GATAD1, XRCC5,
ZNF397, FBXW7, ANKRD13D, LSM5, BTRC, ROBO3, TPT1, PEX12, KLHDC2, GABPB1, GMFB, TIMM23, SPTLC1, PCM1, ANGEL1, TRIP13, BRD9, KANSL3, DDX5, EIF1AD, BANF1, SYVN1, ISY1-RAB43, ISY1, ARIH2,
CHAMP1, DDX46, RPS19, STK16, GLB1L, UBA52, PARK7, AP1M1, GABPA, ATP5PF, ICAM1, ACTB, TAF3, PRKAB1, BCL2L13, SLC39A13, ZNF623, TAF1B, ANKRD31, OTUD7B, NOL10, ZNF335, DUSP6, ARHGAP22, WASHC4,
BLOC1S4, VPS37C, SRPRA, AAR2, GNAI2, UBE4A, DNTTIP2, SMIM8, ZNF384, WFDC3, DNTTIP1, ELK3, MAPK8IP3, BUD13, MRPL21, IGHMBP2, CTTN, ZNF721, PIGG, SETX, UBOX5, FASTKD5, ASB6, UBE2L3, RPF2,
SNF8, ALDOA, JOSD1, ARK2N, RNMT, MIMS1, CCNG2, ZNF410, TFRC, GSN, TPRKB, MTMR9, SHANK3, METTL5, EXOSC3, OVCA2, SNRPC, SLX4, YRDC, C1orf122, HLCS, LTN1, DCAF10, PLEKHG2, ZNF251,
EIF3G, HIGD2B, BBS4, CEP135, E2F4, CDK11A, ZNF425, MTMR4, ING1, FSIP1, FANCD2, CYBC1, COXFA4, NINJ2, ZNF121, PXMP2, POLE, KIF3B, NOC3L, ALKBH2, IPO4, BTBD1, TTC13, CGGBP1, DNAI4,
VPS72, ZDHHC4, ODAD1, RMDN1, MSANTD2, RPS3A, ZC3H18, NFX1, LENG8, EIF2S1, ATP6V1D, KMT2A, RBM45, SMIM12, SBNO2, POLDIP3, DNAAF2, PER2, ZNF7, RIPK1, ECHDC1, CRTC2, TSR3, GNPTG, ASNS,
NSUN6, MICOS10-NBL1, MICOS10, CALR3, C19orf44, CAAP1, HIBCH, RPS26, USP32, CYTH2, INTS12, GSTCD, MMAA, TRAF7, NRAS, PISD, PAFAH1B2, PSMG3, RIC8B, COX8A, UTP3, MCAT, AGO3, SNX30, SLC35H1,
PHAX, PMPCA, ENTR1, WDR53, FBXO45, ZNF408, ARHGAP1, CXCL8, USP3, DHX8, SNAPC5, CCDC71, TPK1, ACBD5, GLI4, EIF5, BRF2, PPP1R9B, MGAT1, SPTLC2, FAM149B1, ECD, ATF4, TSNAX, TSSK6,
CSNK1A1, TRAF4, FNTA, HS1BP3, ZNF549, RSAD1, OPA1, EP400, DDX19B, PDSS1, METTL15, KIF18A, VIRMA, POLR2C, POLI, SHC1, MEF2C, CBFA2T3, RABGGTA, STMP1, SNX3, NFAT5, PSMF1, TMEM128, C3orf38,
TOR1A, LIMS1, SSU72, LAMTOR1, SENP7, AQR, ACYP2, UBA2, PIP4P2, CCT5, ATPSCKMT, CIB2, HNRNPF, ZNF561, USP4, LNPEP, IBA57, INO80C, RPL29, RABL2B, FAM120B, NDUFA13, UBA6, BRWD1, MRPL34,
SF3B2, TTLL12, SVIP, RAB5IF, NDFIP2, NMNAT1, LZIC, FAM110A, FUBP3, CAPRIN2, GOSR1, ZNF865, MVB12A, ODF2, NUDT1, MRM2, YWHAB, PAIP2, RBM48, PEX1, TPRG1L, TMEM216, USP39, BIRC2, MTMR14,
ZNF333, PYM1, STAM2, SEC31A, POM121, WDR48, SCN11A, RABL2A, PHB2, COA1, POLR2J3, TMEM208, FBXL9P, VPS25, TOMM20, XRN2, NFKB2, CDC37L1, LYL1, PYROXD1, TMA7, CCDC51, ABI2, LYSET, MOAP1,
KCTD5, CSGALNACT2, TADA3, ARPC4-TTLL3, ARPC4, ERCC6L2, ING5, CLN5, SLC35E1, POLR2M, TMEM71, TLN1, CREB3, SCFD1, PPP3R1, C2orf68, SEH1L, DENR, AP1S2, UBE2D3, MRPS34, EME2, SPPL2A, PTPN11, ZFP62,
TOP3B, TEFM, SMG7, MRPS23, STAB1, PDAP1, BUD31, SEC24A, USE1, NCBP2AS2, NCBP2, TTPAL, SYNRG, CLBA1, CCDC149, USP19, PALB2, DCTN5, ING4, UBE2Q1, RALB, PRRG2, NOSIP, GOLPH3, PODNL1,
DCAF15, FAM91A1, UBE2F, MED23, OSTM1, ATAD1, TRAPPC10, CFLAR, MAGEF1, GSPT1, SLX1B, SLX1A, BOLA2, NT5C, NCSTN, COPA, NGRN, MIB2, RNF216, MTX2, PPIG, RFC2, MED10, SLC33A1, PSRC1,
ATF1, FAM76B, CEP57, CHPF2, ALDH9A1, INTS4, TMEM223, PPFIBP2, MYBL1, EXOC5, AP5M1, PPP2CB, LRRC47, AADAT, GEMIN8, PLAC8, TMEM222, ZNF26, FBXO31, PGAM5, USP33, C2orf42, BRAP, ACAD10, ANXA4,
SENP5, PCBP1, RABGEF1, POLR1E, MAN2C1, ZSCAN25, CCZ1B, SOCS7, AAK1, HM13, GRSF1, ZCWPW2, AZI2, ASXL2, ELK4, PRMT6, STAMBPL1, PDE12, ACTR3, SURF4, CCNL1, RMND1, DCPH1, NOXA1, EPB41L4B,
SP2, PRDM4, NOTCH2NLC, NKIRAS1, ARHGEF35, GALE, ORC5, KLHL6, FDX1, ZGPAT, ARFRP1, KRABD2, CCNI, RPS6, CKS1B, FRA10AC1, FBH1, LONP1, CATSPERD, POLG2, RPS12, MRPL20, CEP85L, SCO1, ADPRM,
VPS26C, RARS2, ORC3, ANKRD16, TRIM13, WDR55, TM2D3, TMBIM4, HES1, CCDC125, RBAK-RBAKDN, RBAK, ATP5MC2, UBE2V2, AGPAT1, GPATCH2L, ZNF511, TUBGCP2, SPRING1, RNFT2, NPAT, ATM, KATNA1, FOXN2, SERP1,
EIF2A, EMC8, ELF2, COX4I1, EXOC3, STOML2, LRRC32, ESRRA, METTL21A, YES1, ZNF184, NTMT1, RAD23A, SLC25A6, PPID, FBXW8, SELENOH, MTRF1L, TMEM14B, DIABLO, ARHGEF5, EXT1, ERCC5, PHF20L1, EP300,
NIPBL, TRNT1, CST3, CLASRP, ZFP64, R3HDM2, ACTR6, PSMD2, SETD5, CALU, ETV6, CELF1, SPG11, TXLNA, CFAP410, FLOT1, RTEL1, CLPTM1L, APEH, ARHGEF1, IKZF4, RANBP1, MTG1, ADRM1, TRMT2A,
SLC75A1, ARL8B, MRPL27, EME1, BOLA2-SMG1P6, DMWD, CDK11B, TECPR1, RAP2A, TMEM185B, PPIB, DIAPH1, SLC25A15, BCL6B, MLLT11, CDC42SE1, ZFP91, INKA2, DDX20, MANBAL, MFF, UBXN8, CPT2, RBM22, LSG1,
ARAP1, TRPC4AP, PHF19, KLHL20, LEMD3, MTPN, LUZP6, DEPDC1B, ZNF12, SYCE3, TM7SF3, TRA2B, RAPGEF3, SMIM15, GARS1, BCL7B, OXR1, CHMP3, PLA2G15, RUBCN, KAT5, TSPAN4, SREK1, ZNF529, TM9SF3,
MRPL53, ZBED8L, ATG101, COG3, RPS15, MTRNR2L8, VARS1, RIMBP3C, RIMBP3B, YTHDC1, SLTM, BAG6, AGGF1, PANK3, PACS1, CHMP7, ARLN, ZFPL1, CDCA5, TPM3, TACC1, METTL9, CHCHD5, TOR1B, SLC60A2,
ZBTB9, PRKAR1A, ZNF594, SNX25, CFAP97, SLC9A8, RPL27, CCZ1, ZNF558, RAB24, PRELID1, PACSIN2, ZNF621, KIAA1958, HSDL2-AS1, VPS36, MRPL40, HIRA, BOLA2B, NOTCH2NLA, ARL4A, PSME4, STXBP5, STIP1, UBAC1,
FTH1, GLRX3, GPCPD1, METTL3, CKS2, RNF121, LOC100133315, ZZZ3, NOP16, HIGD2A, BZW1, ZNF318, LTO1, B3GALT4, RFC4, ZNF160, TIGD1, EIF4E2, ZNF239, PYGO2, LOC101928120, ADCK1, CIPC, PPM1G, SNRPD3,
GUCD1, HMGN1, GGA1, CHD1L, RAD50, TDP1, REXO4, TOPBP1, TF, RUVBL1, GTF2A1, TERF2, PNN, TEX2, JAGN1, FAM32A, ERBB2, FIBP, ECI1, PIGV, VMP1, PTRH2, EDC4, ATP5MJ, EPB41L5,
MTIF2, NADK2, SIRT3, PSMD13, KHDRBS1, GPR107, SLC35A4, APBB3, TEX22, YKT6, FRG1, WASHC5, NSMCE2, RMDN2, LOC100289561, ZNF668, RIMOC1, IQCH, AAGAB, TINF2, MYADM, INTS5, ARF3, DNAJC1, TIGD6

Factor: ERG (ETS transcription factor ERG)
